Salbutamol
Homo sapiens, DSigDB

Evidence: approved drug, ChEMBL activity

Targets (1):
- ADRB2 (adrenoceptor beta 2)
